Organism: Homo sapiens
Source: GenCC gene-disease validity submissions

Genes (1):
- EIF2B2 (eukaryotic translation initiation factor 2B subunit beta): strong (autosomal recessive, G2P) PMID:14566705 PMID:21484434

Disease: leukoencephalopathy with vanishing white matter
Identifier: MONDO:0800448
